Organism: Xenopus tropicalis
Source: Alliance of Genome Resources disease annotations
Evidence codes: IEA electronic annotation

Associated genes (15):
- cbs (cystathionine-beta-synthase): implicated via orthology, IEA based on CBS (Hsa)
- col6a6 (collagen, type VI, alpha 6): implicated via orthology, IEA based on COL6A5 (Hsa)
- dync2i2 (dynein 2 intermediate chain 2): implicated via orthology, IEA based on dync2i2 (Dre)
- fuz (fuzzy planar cell polarity protein): implicated via orthology, IEA based on FUZ (Hsa)
- lrp6 (LDL receptor related protein 6): implicated via orthology, IEA based on Lrp6 (Mmu)
- mthfd1 (methylenetetrahydrofolate dehydrogenase (NADP+ dependent) 1, methenyltetrahydrofolate cyclohydrolase, formyltetrahydrofolate synthetase): implicated via orthology, IEA based on MTHFD1 (Hsa)
- mthfd1l (methylenetetrahydrofolate dehydrogenase (NADP+ dependent) 1 like): implicated via orthology, IEA based on Mthfd1l (Mmu); IEA based on MTHFD1L (Hsa)
- mthfr (methylenetetrahydrofolate reductase (NAD(P)H)): implicated via orthology, IEA based on Mthfr (Mmu); IEA based on MTHFR (Hsa)
- mtr (5-methyltetrahydrofolate-homocysteine methyltransferase): implicated via orthology, IEA based on MTR (Hsa)
- mtrr (5-methyltetrahydrofolate-homocysteine methyltransferase reductase): implicated via orthology, IEA based on MTRR (Hsa)
- pax3 (paired box 3): implicated via orthology, IEA based on Pax3 (Mmu)
- rpgrip1l (RPGRIP1-like): implicated via orthology, IEA based on RPGRIP1L (Hsa)
- tbxt (T-box transcription factor T): implicated via orthology, IEA based on TBXT (Hsa)
- tbxt.2 (T-box transcription factor T gene 2): implicated via orthology, IEA based on TBXT (Hsa)
- vangl2 (VANGL planar cell polarity protein 2): implicated via orthology, IEA based on VANGL2 (Hsa), Vang (Dme), Vangl2 (Mmu)

Further genes annotated to more specific terms (32):
- gli2 (GLI family zinc finger 2)
- tmem107 (transmembrane protein 107)
- slc2a1 (solute carrier family 2 (facilitated glucose transporter), member 1)
- slc7a1 (solute carrier family 7 (cationic amino acid transporter, y+ system), member 1)
- nuak2 (NUAK family, SNF1-like kinase, 2)
- flvcr2 (FLVCR choline and putative heme transporter 2)
- kif14 (kinesin family member 14)
- actl6a (actin like 6A)
- tmem216 (transmembrane protein 216)
- cep290 (centrosomal protein 290)
- slc7a3 (solute carrier family 7 member 3)
- efna5 (ephrin A5)
- LOC100492768 (peptidyl-prolyl cis-trans isomerase FKBP8)
- zbtb16 (zinc finger and BTB domain containing 16)
- notch3 (notch 3)
- rnf2 (ring finger protein 2)
- mks1 (Meckel syndrome, type 1)
- ptch1 (patched 1)
- apex1 (APEX nuclease (multifunctional DNA repair enzyme) 1)
- alx4 (ALX homeobox 4)
- cc2d2a (coiled-coil and C2 domain containing 2A)
- cecr2 (CECR2, histone acetyl-lysine reader)
- actl6b (actin like 6B)
- trim36 (tripartite motif containing 36)
- cep55 (centrosomal protein 55kDa)
- runx1 (RUNX family transcription factor 1)
- lmo4 (LIM domain only 4, gene 1)
- tmem67 (transmembrane protein 67)
- suz12 (SUZ12, polycomb repressive complex 2 subunit)
- gli1 (GLI family zinc finger 1)
- msx2 (msh homeobox 2)
- zic3 (Zic family member 3)

Disease: neural tube defect
A physical disorder characterized by incomplete closure of the neural tube.
Identifier: DOID:0080074
Synonyms: Acrania; acranias; craniorachischises; Craniorachischisis; developmental neural tube defects; Diastematomyelia
Parent terms: is a physical disorder; is a Nervous System Malformations
Child terms with annotated genes: parietal foramina (2); myelomeningocele (1); anencephaly (11); spina bifida (19); Encephalocele (10)
